Organism: Mus musculus
Source: Mouse Genome Informatics, Mammalian Phenotype annotations of single-gene genotypes

Genes whose perturbation gives this phenotype (8):
- pr (porcine tail): pr/pr
- Wnt1 (WNT family member 1): Wnt1<sw>/Wnt1<sw>
- wd (waddler): wd/wd
- Mut1454: Mut1454/Mut1454<+>
- Kcnj6 (potassium inwardly-rectifying channel, subfamily J, member 6): Kcnj6<wv>/Kcnj6<wv>
- Grid2 (glutamate receptor, ionotropic, delta 2): Grid2<Lc-J>/Grid2<+> PMID:9271665; Grid2<ho-Btlr>/Grid2<ho-Btlr>
- Ltn1 (listerin E3 ubiquitin protein ligase 1): Ltn1<lister>/Ltn1<lister> PMID:19196968
- ti (tipsy): ti/ti

Phenotype: weaving
momentary, slow motions of the whole body from side to side sometimes followed by a sudden drop from an erect position
Identifier: MP:0008913
Synonyms: listing; swaying
Parent terms: is a abnormal locomotor coordination
